GO term: DNA methylation-dependent constitutive heterochromatin formation
Species: Gallus gallus
Database: Gene Ontology annotations
Description: Formation of constitutive heterochromatin by a pathway that includes methylation of genomic DNA such as CpG islands.
Identifier: GO:0006346
Synonyms: DNA methylation-dependent heterochromatin assembly; DNA methylation-dependent heterochromatin formation
Parent terms: is a constitutive heterochromatin formation
Child terms with annotated genes: gene silencing by piRNA-directed DNA methylation (6)
Aspect: biological process
Evidence codes: IBA biological aspect of ancestor; IEA electronic annotation; ISS sequence or structural similarity

Genes annotated directly (4):
- ATF7IP (activating transcription factor 7 interacting protein): involved in, ISS
- MBD2 (methyl-CpG binding domain protein 2): involved in, IBA
- MBD3 (methyl-CpG binding domain protein 3): involved in, IBA
- SUZ12 (SUZ12 polycomb repressive complex 2 subunit): involved in, IBA

Genes annotated directly: involved in, IEA (7):
DNMT1, DNMT3A, HDAC1, PPM1D, SETDB1, SMARCA5, TRIM28

Further genes annotated to more specific terms (5):
MAEL FKBP6 TDRD9 TDRD5 TDRD1
